Organism: Homo sapiens
Source: DSigDB
Evidence: kinase inhibitor profiling, GSK panel

Targets (7):
- NUAK1 (NUAK family kinase 1): 5.5% of control activity at 1uM
- AKT2 (AKT serine/threonine kinase 2): 8.87% of control activity at 1uM
- AKT3 (AKT serine/threonine kinase 3): 12.84% of control activity at 1uM
- PAK6 (p21 (RAC1) activated kinase 6): 9.19% of control activity at 0.1uM; 8.64% of control activity at 1uM
- PRKCH (protein kinase C eta): 3.21% of control activity at 1uM
- PAK5 (p21 (RAC1) activated kinase 5): 12.95% of control activity at 0.1uM; 12.31% of control activity at 1uM
- AKT1 (AKT serine/threonine kinase 1): 14.75% of control activity at 1uM

Compound: GSK938890A
